# response to Thyroglobulin triiodothyronine

Organism: Rattus norvegicus
Source: Gene Ontology annotations
Aspect: biological process
Evidence codes: IEA electronic annotation; IEP expression pattern

Any process that results in a change in state or activity of a cell or an organism (in terms of movement, secretion, enzyme production, gene expression, etc.) as a result of a Thyroglobulin triiodothyronine stimulus.

Genes annotated directly (6):
- Slc2a3 (solute carrier family 2 member 3): involved in, IEP PMID:16581179; IEA
- F2 (coagulation factor II, thrombin): involved in, IEP PMID:18336749
- Glb1 (galactosidase, beta 1): involved in, IEP PMID:414795
- Sftpb (surfactant protein B): involved in, IEP PMID:1850607
- Ggcx (gamma-glutamyl carboxylase): involved in, IEP PMID:2717270
- Slc2a1 (solute carrier family 2 member 1): involved in, IEP PMID:16581179; IEA

Further genes annotated to more specific terms (6):
Igfbp3, Ncor1, Ncoa1, Igf1, Inhbb, Ncoa2

Identifier: GO:1904016
Parent terms: is a response to chemical
Child terms with annotated genes: cellular response to Thyroglobulin triiodothyronine (6)
